Organism: Homo sapiens
Source: Gene Ontology annotations
Aspect: molecular function
Evidence codes: NAS non-traceable author statement

Genes annotated directly (2):
- GJA5 (gap junction protein alpha 5): enables, NAS PMID:15044680; NAS PMID:21357845
- GJC1 (gap junction protein gamma 1): enables, NAS PMID:21357845

GO term: gap junction channel activity involved in SA node cell-atrial cardiac muscle cell electrical coupling
A wide pore channel activity that enables a direct cytoplasmic connection from an SA node cell to an atrial cardiomyocyte. The gap junction passes electrical signals between the cells contributing to cardiac conduction.
Identifier: GO:0086020
Synonyms: gap junction channel activity involved in SA node cell-atrial cardiomyocyte electrical coupling; gap junction channel activity involved in SAN cell-atrial cardiomyocyte electrical coupling; gap junction channel activity involved in sinoatrial node cell-atrial cardiomyocyte electrical coupling
Parent terms: is a gap junction channel activity involved in cardiac conduction electrical coupling
